Organism: Mus musculus
Source: miEAA, GO Annotations indirect mature

microRNAs (34):
mmu-miR-10a-5p, mmu-miR-10b-5p, mmu-miR-1195, mmu-miR-129-5p, mmu-miR-149-5p, mmu-miR-15a-5p, mmu-miR-181a-5p, mmu-miR-1928, mmu-miR-1950, mmu-miR-221-3p, mmu-miR-222-3p, mmu-miR-290a-5p, mmu-miR-292a-5p, mmu-miR-3060-3p, mmu-miR-3082-3p, mmu-miR-3089-5p, mmu-miR-3093-5p, mmu-miR-329-3p, mmu-miR-339-5p, mmu-miR-34a-5p, mmu-miR-362-3p, mmu-miR-376c-3p, mmu-miR-466i-3p, mmu-miR-500-3p, mmu-miR-501-3p,
mmu-miR-5101, mmu-miR-5135, mmu-miR-546, mmu-miR-665-3p, mmu-miR-706, mmu-miR-741-3p, mmu-miR-763, mmu-miR-7b-5p, mmu-miR-804

microRNA set: postreplication repair (GO:0006301)
